Organism: Rattus norvegicus
Source: Gene Ontology annotations
Aspect: biological process
Evidence codes: ISO sequence orthology

Genes annotated directly (1):
- Ash1l (ASH1 like histone lysine methyltransferase): acts upstream of or within, ISO

GO term: uterine gland development
The process whose specific outcome is the progression of an uterine gland over time, from its formation to the mature structure.
Identifier: GO:1903709
Synonyms: endometrial gland development; endometrium gland development; uterine glands development; uterine glands set development
Parent terms: is a gland development
